GO term: IMP salvage
Species: Xenopus laevis
Database: Gene Ontology annotations
Description: Any process which produces inosine monophosphate from derivatives of it, without de novo synthesis.
Identifier: GO:0032264
Parent terms: is a IMP biosynthetic process; is a purine ribonucleotide salvage
Aspect: biological process
Evidence codes: IEA electronic annotation

Genes annotated directly: acts upstream of or within, IEA (6):
ampd1.L, ampd1.S, ampd2.S, ampd3.S, hprt1.L, hprt1.S
